microRNA set: GO0030863 cortical cytoskeleton
Species: Homo sapiens
Database: miEAA, miRWalk GO mature

microRNAs (71):
- hsa-miR-328-3p
- hsa-miR-326
- hsa-miR-16-5p
- hsa-miR-100-5p
- hsa-miR-1295a
- hsa-miR-935
- hsa-miR-103a-3p
- hsa-miR-320b
- hsa-miR-185-5p
- hsa-miR-320a-3p
- hsa-miR-378a-5p
- hsa-miR-10a-5p
- hsa-miR-339-5p
- hsa-miR-484
- hsa-miR-1296-5p
- hsa-miR-222-3p
- hsa-miR-378a-3p
- hsa-miR-744-5p
- hsa-miR-96-5p
- hsa-miR-15b-5p
- hsa-let-7b-5p
- hsa-miR-92a-3p
- hsa-miR-1180-3p
- hsa-miR-644a
- hsa-miR-23a-3p
- hsa-miR-23b-3p
- hsa-miR-196a-5p
- hsa-miR-324-3p
- hsa-miR-148b-3p
- hsa-miR-342-3p
- hsa-miR-324-5p
- hsa-miR-93-3p
- hsa-miR-25-3p
- hsa-miR-375-3p
- hsa-miR-215-5p
- hsa-let-7a-5p
- hsa-miR-183-5p
- hsa-miR-1256
- hsa-miR-296-3p
- hsa-miR-331-3p
- hsa-miR-3176
- hsa-miR-28-5p
- hsa-miR-155-5p
- hsa-miR-9-5p
- hsa-miR-652-3p
- hsa-miR-455-3p
- hsa-miR-26a-5p
- hsa-miR-182-5p
- hsa-miR-1307-3p
- hsa-miR-125a-5p
- hsa-miR-26b-5p
- hsa-miR-186-5p
- hsa-miR-124-3p
- hsa-miR-940
- hsa-miR-615-3p
- hsa-miR-193b-3p
- hsa-miR-17-3p
- hsa-miR-204-5p
- hsa-miR-192-5p
- hsa-miR-877-3p
- hsa-let-7c-5p
- hsa-miR-31-5p
- hsa-miR-92b-3p
- hsa-miR-1303
- hsa-miR-423-5p
- hsa-miR-769-5p
- hsa-miR-17-5p
- hsa-miR-149-5p
- hsa-miR-18a-5p
- hsa-miR-221-3p
- hsa-miR-1-3p
